microRNA set: GO0032461 positive regulation of protein oligomerization
Species: Mus musculus
Database: miEAA, miRWalk GO mature

microRNAs (4):
mmu-miR-30e-5p mmu-miR-340-5p mmu-miR-155-5p mmu-miR-425-5p
